Organism: Bos taurus
Source: Gene Ontology annotations
Aspect: cellular component
Evidence codes: IEA electronic annotation; ISS sequence or structural similarity

Genes annotated directly (1):
- CD44 (CD44 molecule): located in, IEA; ISS

Genes annotated directly: located in, IEA (17):
- APC2 (APC regulator of WNT signaling pathway 2)
- RAP2A (RAP2A, member of RAS oncogene family)
- DPP4 (dipeptidyl peptidase 4)
- KCNA2 (potassium voltage-gated channel subfamily A member 2)
- SYNE2 (spectrin repeat containing nuclear envelope protein 2)
- ANTXR1 (ANTXR cell adhesion molecule 1)
- FAP (fibroblast activation protein alpha)
- PLXND1 (plexin D1)
- VASP (vasodilator stimulated phosphoprotein)
- CFL1 (cofilin 1)
- RAB40B (RAB40B, member RAS oncogene family)
- ITGB3 (integrin subunit beta 3)
- NCKAP1 (NCK associated protein 1)
- PLEK2 (pleckstrin 2)
- EPHA2 (EPH receptor A2)
- CDC42 (cell division cycle 42)
- PDXP (pyridoxal phosphatase)

GO term: lamellipodium membrane
The portion of the plasma membrane surrounding a lamellipodium.
Identifier: GO:0031258
Parent terms: is a cell projection membrane; is a leading edge membrane; part of lamellipodium
